GO term: histone H3K14ac reader activity
Species: Rattus norvegicus
Database: Gene Ontology annotations
Description: A histone reader that recognizes a histone H3 acetylated at lysine 14.
Identifier: GO:0140015
Parent terms: is a histone H3 reader activity
Aspect: molecular function
Evidence codes: IEA electronic annotation; ISO sequence orthology

Genes annotated directly (5):
- Dpf2 (double PHD fingers 2): enables, ISO
- Brd2 (bromodomain containing 2): enables, IEA; ISO
- Brd7 (bromodomain containing 7): enables, IEA; ISO
- Setdb1 (SET domain bifurcated histone lysine methyltransferase 1): enables, ISO
- Zmynd8 (zinc finger, MYND-type containing 8): enables, IEA; ISO
